Organism: Homo sapiens
Source: Harmonizome dataset DGIdb Drug Targets 2026
Set type: drug
Association: protein-drug associations by data aggregation and curation
Measurement: association by data aggregation

Genes (21):
- HTR5A (5-hydroxytryptamine receptor 5A)
- HTR3A (5-hydroxytryptamine receptor 3A)
- HTR4 (5-hydroxytryptamine receptor 4)
- GBA1 (glucosylceramidase beta 1)
- HTR1F (5-hydroxytryptamine receptor 1F)
- HTR1E (5-hydroxytryptamine receptor 1E)
- HTR6 (5-hydroxytryptamine receptor 6)
- HTR7 (5-hydroxytryptamine receptor 7)
- HTR1D (5-hydroxytryptamine receptor 1D)
- HTR1B (5-hydroxytryptamine receptor 1B)
- HTR2B (5-hydroxytryptamine receptor 2B)
- HTR2C (5-hydroxytryptamine receptor 2C)
- HTR1A (5-hydroxytryptamine receptor 1A)
- DRD1 (dopamine receptor D1)
- CBX1 (chromobox 1)
- HTR2A (5-hydroxytryptamine receptor 2A)
- ATXN2 (ataxin 2)
- GMNN (geminin DNA replication inhibitor)
- VDR (vitamin D receptor)
- EHMT2 (euchromatic histone lysine methyltransferase 2)
- AR (androgen receptor)

Gene list: METITEPINE
Link: https://dgidb.org/results?searchType=drug&searchTerms=METITEPINE
